# MEIS1 (Meis homeobox 1)

Organism: Homo sapiens
Source: ChEA3 tissue library, heart
Content: genes co-expressed with the factor in samples of this tissue

Co-expressed genes (299):
ZNF43, STOX1, CLCN5, LIX1, PLCH1, SFPQ, HELLS, CTTNBP2, ARID2, BRIP1, CPSF6, RBM12, POLE, ALX1, E2F5, ZNF124, ZNF732, FAT3, CCDC138, LAMA1, ZNF608, SCML2, LGR4, GREB1L, ZSCAN12,
TMPO, LRP1B, DNA2, ADGRV1, FGF10, PAQR8, PBX3, ZIK1, HNRNPR, NUP155, CCNJ, LEF1, CBX5, RAD54L2, KDM6A, ZNF92, FANCD2, ZNF681, MCM8, NETO1, MSH6, LRRC9, FUBP1, ZNF660, JAG1,
TTI1, LYPD6, CDCA7, REST, TIAM2, CCDC14, ZNF708, ZNF195, TENM4, XRCC2, FBXO5, EZH2, MCM10, POGK, ZNF714, ZNF551, IPO5P1, ZNF730, ZNF519, ARHGAP42, SOX11, ZNF286A, ACVR2B, BMPER, NUP50,
ZNF207, NUP205, ZKSCAN2, DENND11, XRCC5, ZGRF1, POLD3, KLHL23, NUP153, ZNF334, ZNF678, FAM169A, PRKDC, ADAM28, MPHOSPH9, FZD3, RBBP4, SPOCK3, NUP160, ZNF214, SLC16A9, RFC3, LRRC4, TTC28, CYB5D1,
TIA1, ZNF107, CDC7, MTF2, PTPN13, DTL, HNRNPA1, CRKL, SP1, NXPH2, COL25A1, MBTD1, GINS1, RFC5, ZNF85, RFWD3, SMARCAD1, BLM, ZNF606, H1-3, HNRNPH1, KDM1A, ZNF737, PRTG, SPATA46,
STRBP, ASXL3, THOC1, SUV39H2, H2BC9, SALL1, ABCB11, AMER3, EPHB2, CIT, UGT3A1, PRIM1, SMC3, MEX3C, PLPPR4, CHD8, CTD-2561J22.2, FLVCR1, DSC2, FREM1, TOPBP1, ADAMTS20, NDC1, CHEK1, U2SURP,
GRK3, MSH2, ACP3, PELI2, E2F2, ATP6V0A2, TCF20, SKA1, MSANTD3-TMEFF1, FANCI, HNRNPU, ZNF254, SINHCAF, PARD6B, ZFP62, KIAA1958, ZNF93, CCNT2, ZNF625, RFX3, DEPDC1B, ZBTB39, UNC5C, GSTCD, TBL1Y,
NINL, AGO1, DUSP6, ADGRL2, SRSF2, CTCF, H3C11, EPHA4, TACR3, WNK3, RP11-255H23.2, CHRNB4, RARB, DDIAS, CPAP, LRIG3, RELN, UTP20, ZNF138, MIS12, PLK4, RBBP8, KIF18A, NEMP1, DDX11,
SECISBP2, PSPC1, PBX1, ZSCAN25, NCBP3, ZSCAN29, NONO, RNF138, RNFT2, LRP2, MID1, GNAL, NRIP1, ZNF663P, ETNK1, ZNF850, FAM89A, FADS1, TET3, CSE1L, SRSF6, SETDB1, PPAT, RP11-746P2.3, DYRK2,
KIF15, BEND3, GMPS, NCAPG, HOXB1, CHRNA7, GXYLT1, STIL, DCC, SMAD2, ARHGAP19, CCDC77, PCDH7, PROM1, ANAPC1, SLC4A8, OTUD3, CDC25A, MACROH2A2, TET1, DDX17, BAZ1B, RP11-175P13.3, ANGEL2, TMSB15A,
XKR5, SRSF3, CECR2, BCL9, PLPPR5, SPAG17, CELF1, ZNF443, DHX9, PDZRN4, PHF6, SETBP1, SLC35B4, CKAP5, ZNF268, EIF4B, TRIM71, POU2F1, CNOT1, WDR27, PTBP2, ZNF121, TMEM169, H3C12, ZNF521,
TLK2, ESPL1, INAVA, IPO9, SENP1, NEO1, WDR35, ZNF682, ICE2, ZNF445, SLX4IP, CTSV, SRSF7, POLA1, URB2, FIRRM, C4orf46, JADE3, BTN1A1, ZBTB34, TP53BP1, SCN11A, RBM26, SIN3A
